Conventional dendritic cell(cDC), Kidney
Mus musculus, CellMarker 2.0

Cell Ontology: CL:0000990
Papers: Evidence of islet CADM1-mediated immune cell interactions during human type 1 diabetes. JCI insight 2022 (PMID 35133983)
Tissue: Kidney
Condition: normal

Marker genes (6):
- Alox5ap (arachidonate 5-lipoxygenase activating protein): experiment (PMID 35133983)
- H2-DMb2 (histocompatibility 2, class II, locus Mb2): experiment (PMID 35133983)
- Cfp (complement factor properdin): experiment (PMID 35133983)
- Pldb1: experiment (PMID 35133983)
- H2-Oa (histocompatibility 2, O region alpha locus): experiment (PMID 35133983)
- S100a4 (S100 calcium binding protein A4): experiment (PMID 35133983)
